isolated Pierre-Robin syndrome
Homo sapiens, GenCC gene-disease validity submissions

Identifier: MONDO:0009869

Genes (1):
- SOX9 (SRY-box transcription factor 9): limited (autosomal dominant, ClinGen) PMID:19234473 PMID:19639023; supportive (autosomal dominant, Orphanet) PMID:19234473 PMID:24934569; definitive (autosomal dominant, G2P)
